# regulation of MyD88-dependent toll-like receptor signaling pathway (GO:0034124)

Organism: Drosophila melanogaster
Source: FlyEnrichr library GO Biological Process 2018
Set type: genes annotated to a Gene Ontology biological process

Genes (9):
- Aos1 (Activator of SUMO 1)
- CG33223 (uncharacterized protein)
- Doa (Darkener of apricot)
- Herc4 (HECT and RLD domain containing E3 ubiquitin ligase 4)
- Pitslre (pitslre)
- Sumo (Small ubiquitin like modifier)
- Uba2 (Ubiquitin-like activating enzyme 2)
- ubl (ubiquitin like)
- Ubr3 (Ubr3 ubiquitin ligase)
